ccl7
Homo sapiens, Harmonizome dataset GeneRIF Biological Term Annotations

chemokine (C-C motif) ligand 7. This gene encodes monocyte chemotactic protein 3, a secreted chemokine which attracts macrophages during inflammation and metastasis. It is a member of the C-C subfamily of chemokines which are characterized by having two adjacent cysteine residues. The protein is an in vivo substrate of matrix metalloproteinase 2, an enzyme which degrades components of the extracellular matrix. This gene is part of a cluster of C-C chemokine family members on chromosome 17q. [provided by RefSeq, Jul 2008] (NCBI Entrez Gene Database, 6354)

Set type: biological term
Association: gene-biological term associations from literature-supported statements describing functions of genes
Measurement: association by literature curation

Genes (9):
CCL13, CCL2, CCL21, CCL22, CCL7, CCR2, CCR8, CXCL8, OSM
